Organism: Homo sapiens
Source: ChEA3 tissue library, prostate
Content: genes co-expressed with the factor in samples of this tissue

Co-expressed genes (300):
ZNF577 ZNF615 TPM3P9 UTRN AC074141.3 NFIB N4BP2 ZNF613 CCSER1 ARHGEF7 ZNF614 ZNF841 PHF21B UTY BEND4 AFF1 GRK3 ZNF432 ARHGEF38 MPDZ ZNF350 ATP8A1 CPLANE1 CHD6 ZNF462
DPY19L3 TMEM178B MAML3 ZNF761 TDRD1 ZNF585A ZNF226 BLTP1 ZNF549 ZNF814 DOP1B CBR4 ZNF765 WDFY3 RGPD5 HOMER2 ZNF606 PPP1R9A BRAF NBEA ZNF528 PM20D2 SH3RF1 ARID1B ZNF417
ZNF493 ZNF587B LIG3 DPY19L2 TRGV9 FARP1 SMAD4 RBM33 GK5 RALGAPA2 ZNF439 GARNL3 RBM47 ITPR1 PARD3B ZNF875 MBD5 INO80D SHPRH ZNF704 GCC2 TBCK RP11-274B21.1 CCDC125 UNC80
CPNE4 ANKRD36 WDR27 FNIP2 ZNF586 RP11-124L9.2 MYO9A ZNF407 FGF13 DIP2A SLC25A27 TNRC6B SORBS2 ZNF224 CENPC ZNF552 DDX17 HOOK3 TET2 ADGRV1 MON2 UBN2 HERC1 ZNF506 GARRE1
LRCH3 ACVR2B CC2D2A RP11-188C12.2 KDM5D PIKFYVE ZFP14 CFLAR CA5B KLK2 ZNF587 NHLRC2 OGT CRYBG1 TTC3 ARL17B KMT5B LRRC37A2 KANSL1 SMARCA2 SBF2 FRMD4A NKTR ZNF233 TAB3
ATG2B RAB3IP SMAD2 STEAP4 TXLNGY PDE3B RHOBTB3 ZKSCAN1 BAZ2B ZNF280D ZNF677 PDZRN3 RP1-106C24.1 ENOSF1 CTD-2224J9.8 SENP6 ZNF321P MAGI1 OR7E47P LONRF2 KIF13B CDKL5 PLEKHA5 ZNF135 THADA
AFDN KMT2C STON1 DPY19L2P1 ZNF264 KALRN FBXL20 RGPD6 ZNF880 TIGD1 CLASP2 CCDC144BP ATXN2 NOPCHAP1 N4BP2L2 HECTD4 ZNF431 NEDD4L SMG1P1 ZNF667 CUX2 TSHZ2 AC024560.3 BIRC6 PLEKHM3
RP11-437B10.1 NCOA2 CNTN3 LRRC37A3 FAM241A TUT7 ACSS1 VPS13C PHC3 SH3YL1 FBXO25 BRWD1 CARD8 PBOV1 RP11-124L9.1 HERC2P9 USF3 CD302 SECISBP2 DENND4C ZNF141 POU5F2 NSUN7 TVP23C ZNF780B
ZNF333 CSGALNACT1 MIOS DLGAP1 CGNL1 B4GALNT2 TCAF2 LRCH1 ZNF292 EFHC1 FRK ZNF445 ELK4 RP11-1023L17.1 ZBTB20 USP34 ZNF331 ZNF808 CFAP44 ALMS1 CHD2 RP11-226E21.4 PCMTD1 OGG1 ZDHHC21
ATXN7 GOSR1 SYT17 ZNF594 MGA CATSPER2 ARHGAP12 TSC1 ERVW-1 FAM135A KIF5C GOLGB1 MDM4 NPHP3 NBPF9 FAM47E RBM5 C8orf34 RPAP2 FSIP2 LPP SLC22A5 HSPD1P11 MAPKAPK5 NCOR1
OPHN1 PSMG4 SPDYE16 DYRK1A PIGL RP11-64K7.1 LRP2BP TRPM8 ATP7B MKLN1 BPTF AHI1 ZNF69 ZNF562 PAPPA ASTN2 SMG1P3 REV3L ZNF440 IGF1R APOL4 NOTCH2NLA TTC6 GTF2IP7 ELF2
BICD1 DMXL1 ATM CHD9 HLA-DQA1 ZNF793 PCCA SKIC3 NPIPB4 ARHGAP8 PLA2R1 GTF2IRD2 PPM1H TET1 ZNF507 MTRFR PXMP4 AP000769.1 ZNF418 ATP9B ZNF483 WTIP ATXN3 PATJ CTD-2245F17.3

Transcription factor: ZNF649 (zinc finger protein 649)
